Organism: Canis lupus familiaris
Source: Gene Ontology annotations
Aspect: biological process
Evidence codes: IBA biological aspect of ancestor; IEA electronic annotation; ISS sequence or structural similarity

Genes annotated directly (1):
- PTEN (phosphatase and tensin homolog): involved in, ISS

Genes annotated directly: involved in, IEA (36):
CAPG, A0A8I3PVQ3, NHLH1, NOTO, APLP1, DCLK1, VAX2, RELN, EIF2B2, DCX, CNTNAP2, VCAN, DHX30, CNTNAP1, APP, ROBO2, PAX6, ROBO1, NRCAM, SHH, EIF2B3, SEMA6B, ANKLE2, DCLK2, ELP3,
GSN, DNER, ID3, DMBX1, PTPRZ1, MSI1, EIF2B4, MSI2, PROX1, ALDH5A1, ZBTB16

Genes annotated directly: involved in, IBA; IEA (23):
A0A8I3S5N9 ACAN ADGRA2 APLP2 BCAN CHD7 ECRG4 EMX1 EMX2 GBA2 HAPLN1 HAPLN2 HAPLN4 LOC119875993 LOC119879078 MARCKS MNX1 NCAN SCIN SMO SOX6 TPP1 VAX1

Genes annotated directly: involved in, IBA (11):
CYP26C1, ZIC5, DSCAML1, DSCAM, CYP26A1, SZT2, ZIC2, CYP26B1, ZEB1, HTT, ZIC1

Further genes annotated to more specific terms (274):
MACROD2 LSR ZPR1 SLC8A3 CEP120 ZMIZ1 TOX WDR62 AKNA HSD17B7 B4GALT5 PAX4 WNT2 MYRF KIF26A ARHGAP35 CTNNB1 SOX11 FEZF2 HESX1 A0A8I3MU88 QARS1 BRINP2 MACO1 FOXJ1
PALS1 VTN WNT3A LOC100855552 GIT1 UTP3 GDNF S100A9 LRRK2 SOX21 NRROS SEZ6L2 RAPGEF2 PKD2 ACKR3 SALL1 LHX1 GPR158 NUMBL BGLAP EIF2B1 NAV2 PTF1A FZD4 BPTF
MIOS TRAPPC9 SIX3 C21orf91 SOX15 PCDH18 UFC1 TBX20 HSPA5 PLP1 MXRA8 OTX1 OGDH SCT AMIGO3 GIT2 ADGRG1 POU3F3 SUN2 TIGD5 EN1 EOMES AKIRIN2 MATCAP1 HES5
GSX2 JHY RTN4RL1 SLC6A17 CHD8 SEMA3A APOD CDK5 VPS54 CNTN5 CNTN1 SPAST FAIM2 OLIG2 SHANK3 TBR1 NR3C1 LHX5 TENM4 GSK3B TTBK2 TACC2 CHRD EPHA7 SEMA3E
DLL4 NKX2-6 ABCB6 ECE2 SOX14 CHD5 PBX3 NOVA2 DCTN1 DIXDC1 DAB2IP AQP1 VPS51 SMC2 CEND1 PHACTR1 QKI NDNF AMIGO1 PLXNA1 SLC6A4 ZNF335 GPM6B SOX10 PBX2
SOX3 BRINP3 WNT5A MFSD2A CDK5RAP2 OLIG1 NARS1 CLN5 NEUROD2 SOX9 SDK2 DNAJC30 CLDN3 SEMA3F LRP6 SETD1A FOXB1 DIAPH1 SALL3 SOX4 PROP1 BRINP1 CX3CR1 C12orf57 WHRN
ATXN1 CNTN4 TGFBR2 NR4A2 CLP1 CXCR4 NOG INHBA TGFB1 LHX8 CNTN6 SLIT2 RTN2 PCM1 HOOK3 DCT DRAXIN CITED1 EPHA4 WNT1 ATXN1L CIC MINK1 RTN4RL2 NNAT
KCNA1 NEUROG1 LAMA1 CBLN1 MAST1 PTCHD1 POU3F1 EIF2B5 ERBB4 DBX1 LMTK1 LRP8 C3 RTN3 SOX12 BTBD3 ASCL1 OPHN1 LHX6 PPT1 LMX1A TUBGCP2 SPTBN1 METTL14 CENPF
RTN4 CCDC141 FA2H GRHL2 DHX37 UQCRQ ANAPC7 FOXG1 MAP2 HAP1 SEZ6L SUN1 ATF2 SLC1A1 TRNP1 WNT2B CLU RTN1 CNTN3 MCPH1 PSEN1 SEZ6 C5AR1 BMP7 PBX1
POU3F4 CADM4 EPHB2 DISC1 PLXNA3 NFIB MEIS2 AMIGO2 ATP6AP2 EPHB3 NEUROG2 KIF14 ZNF488 PLXNA4 SIN3A PRDM8 KIFBP EML1 BAG6 TACC3 CNTN2 NDEL1 TACC1 MACROH2A2 NIPBL
SRGAP2 TMX2 POU3F2 MEIS1 CSF1R ARL13B ZNF365 NRP2 BLOC1S2 SMG9 NFASC FOXP2 ZFP91 CCDC85C GRID2 PHOX2A SEMA4C COL4A1 CTNNA2 ATF5 C1QA HSPG2 IFNG CDK5R1

GO term: central nervous system development
The process whose specific outcome is the progression of the central nervous system over time, from its formation to the mature structure. The central nervous system is the core nervous system that serves an integrating and coordinating function. In vertebrates it consists of the brain and spinal cord. In those invertebrates with a central nervous system it typically consists of a brain, cerebral ganglia and a nerve cord.
Identifier: GO:0007417
Synonyms: CNS development
Parent terms: is a system development; is a animal gross anatomical part developmental process; part of nervous system development
Child terms with annotated genes: ventral midline development (1); brain development (228); microglia differentiation (4); spinal cord development (19); central nervous system morphogenesis (4); central nervous system maturation (3); preganglionic parasympathetic fiber development (6); central nervous system neuron differentiation (56); astrocyte differentiation (10); oligodendrocyte differentiation (24); establishment of blood-brain barrier (3); vertebrate eye-specific patterning (2)
